Organism: Gallus gallus
Source: Gene Ontology annotations
Aspect: molecular function
Evidence codes: IDA direct assay; IEA electronic annotation; ISS sequence or structural similarity

Genes annotated directly (4):
- ALB (albumin): contributes to, IEA; ISS
- CYP1A1 (cytochrome P450, family 1, subfamily A, polypeptide 1): enables, IDA PMID:23474502; IEA
- CYP1A2 (cytochrome P450, family 1, subfamily A, polypeptide 2): enables, IDA PMID:23474502; IEA
- HBB: enables, IEA; ISS

Genes annotated directly: enables, IEA (13):
HBZ, NGB, CYGB, CYP17A1, HBE1, MB, ADGB, GBE, HBA1, CBS, HBBR, HBE, HBAD

GO term: oxygen binding
Binding to oxygen (O2).
Identifier: GO:0019825
Parent terms: is a small molecule binding
